COG6
Homo sapiens, miEAA, miRTarBase mature

microRNAs (22):
hsa-miR-6845-3p hsa-miR-6817-3p hsa-miR-5003-3p hsa-miR-3157-3p hsa-miR-19b-2-5p hsa-miR-4781-3p hsa-miR-4768-5p hsa-miR-4328 hsa-miR-6873-3p hsa-miR-627-3p hsa-miR-34b-3p hsa-miR-18b-3p hsa-miR-19b-1-5p hsa-miR-19a-5p hsa-miR-4777-3p hsa-miR-875-5p hsa-miR-7110-3p hsa-miR-3613-5p hsa-miR-551b-5p hsa-miR-874-3p hsa-miR-6809-3p hsa-miR-6833-3p
